Cell type: Myeloid cells, Breast
Species: Homo sapiens
Database: singleCellBase
Papers: Single-Cell Map of Diverse Immune Phenotypes in the Breast Tumor Microenvironment | Stromal cell diversity associated with immune evasion in Human triple-negative breast cancer
Tissue: Breast

Markers, PMID 29961579 (5):
CD19- CD3- CD56- ITGAM PTPRC

Markers, PMID 32790115 (1):
CD68
